# phosphomethylpyrimidine synthase activity

Organism: Escherichia coli K-12
Source: Gene Ontology annotations
Aspect: molecular function
Evidence codes: IBA biological aspect of ancestor; IEA electronic annotation

Catalysis of the reaction: 5-amino-1-(5-phospho-beta-D-ribosyl)imidazole + S-adenosyl-L-methionine = 4-amino-2-methyl-5-(phosphooxymethyl)pyrimidine + CO + 5'-deoxyadenosine + formate + L-methionine + 3 H+.

Genes annotated directly (1):
- thiC (phosphomethylpyrimidine synthase): enables, IEA; IBA

Identifier: GO:0070284
Synonyms: 4-amino-5-hydroxymethyl-2-methylpyrimidine phosphate synthase activity; HMP-P synthase activity
Parent terms: is a carbon-carbon lyase activity
